upper jaw to lower jaw transformation
Mus musculus, Mouse Genome Informatics, Mammalian Phenotype annotations of single-gene genotypes

homeotic transformation of upper jaw (maxillary) elements into lower jaw-like (mandibular) structures

Identifier: MP:0030300
Synonyms: homeotic transformation of the dorsal jaw to a ventral identity
Parent terms: is a jaw transformation

Genes whose perturbation gives this phenotype (1):
- Ednra (endothelin receptor type A): Ednra<tm6(Edn1)Hku>/Ednra<+> PMID:19017795; Ednra<tm7(Hand2)Hku>/Ednra<+> PMID:19017795
